Organism: Homo sapiens
Source: miEAA, GO Annotations indirect mature

microRNAs (140):
- hsa-let-7a-5p
- hsa-let-7c-5p
- hsa-miR-101-3p
- hsa-miR-122-5p
- hsa-miR-1227-5p
- hsa-miR-1233-5p
- hsa-miR-124-3p
- hsa-miR-1252-3p
- hsa-miR-125a-3p
- hsa-miR-1273h-5p
- hsa-miR-128-1-5p
- hsa-miR-128-2-5p
- hsa-miR-1304-3p
- hsa-miR-133a-5p
- hsa-miR-133b
- hsa-miR-142-3p
- hsa-miR-146a-5p
- hsa-miR-146b-5p
- hsa-miR-149-3p
- hsa-miR-155-5p
- hsa-miR-17-3p
- hsa-miR-185-5p
- hsa-miR-192-5p
- hsa-miR-196a-5p
- hsa-miR-200b-3p
- hsa-miR-200b-5p
- hsa-miR-200c-3p
- hsa-miR-204-5p
- hsa-miR-2054
- hsa-miR-215-5p
- hsa-miR-218-5p
- hsa-miR-221-3p
- hsa-miR-2278
- hsa-miR-24-3p
- hsa-miR-2467-3p
- hsa-miR-30a-5p
- hsa-miR-30b-3p
- hsa-miR-30c-1-3p
- hsa-miR-30c-2-3p
- hsa-miR-30c-5p
- hsa-miR-31-3p
- hsa-miR-31-5p
- hsa-miR-3122
- hsa-miR-3183
- hsa-miR-3187-3p
- hsa-miR-32-5p
- hsa-miR-320a-3p
- hsa-miR-320c
- hsa-miR-331-5p
- hsa-miR-335-5p
- hsa-miR-338-3p
- hsa-miR-340-5p
- hsa-miR-34a-5p
- hsa-miR-34c-5p
- hsa-miR-3613-3p
- hsa-miR-3646
- hsa-miR-3678-3p
- hsa-miR-3689a-3p
- hsa-miR-3689b-3p
- hsa-miR-3689c
- hsa-miR-375-3p
- hsa-miR-383-3p
- hsa-miR-3913-5p
- hsa-miR-3934-5p
- hsa-miR-3936
- hsa-miR-4284
- hsa-miR-4446-3p
- hsa-miR-4456
- hsa-miR-449a
- hsa-miR-449b-5p
- hsa-miR-450a-1-3p
- hsa-miR-4517
- hsa-miR-4519
- hsa-miR-4520-2-3p
- hsa-miR-4520-3p
- hsa-miR-4529-5p
- hsa-miR-4640-5p
- hsa-miR-4675
- hsa-miR-4687-3p
- hsa-miR-4721
- hsa-miR-4722-5p
- hsa-miR-4723-3p
- hsa-miR-4725-5p
- hsa-miR-4726-5p
- hsa-miR-4728-5p
- hsa-miR-4741
- hsa-miR-4753-5p
- hsa-miR-4779
- hsa-miR-483-3p
- hsa-miR-483-5p
- hsa-miR-486-3p
- hsa-miR-490-3p
- hsa-miR-504-3p
- hsa-miR-504-5p
- hsa-miR-541-3p
- hsa-miR-548ac
- hsa-miR-548bb-3p
- hsa-miR-548c-3p
- hsa-miR-548d-3p
- hsa-miR-548h-3p
- hsa-miR-548z
- hsa-miR-5583-3p
- hsa-miR-5693
- hsa-miR-577
- hsa-miR-592
- hsa-miR-597-5p
- hsa-miR-607
- hsa-miR-6089
- hsa-miR-6499-3p
- hsa-miR-6508-3p
- hsa-miR-6509-5p
- hsa-miR-6513-5p
- hsa-miR-654-5p
- hsa-miR-6733-3p
- hsa-miR-6762-5p
- hsa-miR-6768-3p
- hsa-miR-6769a-5p
- hsa-miR-6769b-3p
- hsa-miR-6769b-5p
- hsa-miR-6778-5p
- hsa-miR-6779-5p
- hsa-miR-6780a-5p
- hsa-miR-6785-5p
- hsa-miR-6788-5p
- hsa-miR-6799-5p
- hsa-miR-6800-3p
- hsa-miR-6816-3p
- hsa-miR-6845-5p
- hsa-miR-6847-5p
- hsa-miR-6877-5p
- hsa-miR-6881-5p
- hsa-miR-6883-5p
- hsa-miR-7106-5p
- hsa-miR-7110-3p
- hsa-miR-764
- hsa-miR-7977
- hsa-miR-887-5p
- hsa-miR-92a-2-5p
- hsa-miR-92b-3p
- hsa-miR-98-5p

microRNA set: apolipoprotein A-I-mediated signaling pathway (GO:0038027)
